Organism: Caenorhabditis elegans
Source: WormBase phenotype annotations

Genes whose perturbation gives this phenotype (7):
- unc-57 (Endophilin-A homolog): (allele) WBPaper00065295
- casy-1 (Calsyntenin C-terminal domain-containing protein;Secreted calsyntenin-1): (allele) WBPaper00045517
- slo-2 (RCK N-terminal domain-containing protein): (allele) WBPaper00045905
- snt-1 (C2 domain-containing protein;Synaptotagmin-1): (allele) WBPaper00065295
- unc-26 (Synaptojanin): (allele) WBPaper00065295
- unc-13 (Phorbol ester/diacylglycerol-binding protein unc-13;Protein kinase C): (allele) WBPaper00030754
- snb-1 (Synaptobrevin-1): (allele) WBPaper00065295

Phenotype: synaptic vesicle exocytosis variant
Animals exhibit variations in the fusion of intracellular neurotransmitter-filled membrane-bound vesicles with the pre-synaptic membrane of the neuronal cell compared to control.
Identifier: WBPhenotype:0000654
Parent terms: is a exocytosis variant; is a synaptic vesicle homeostasis variant
